Organism: Homo sapiens
Source: miEAA, miRTarBase mature

microRNAs (1):
- hsa-miR-335-5p

microRNA set: SLC52A1
